# phosphoglycolate phosphatase activity

Organism: Dictyostelium discoideum
Source: Gene Ontology annotations
Aspect: molecular function
Evidence codes: IEA electronic annotation

Catalysis of the reaction: 2-phosphoglycolate + H2O = glycolate + phosphate.

Genes annotated directly (1):
- DDB_G0284737 (hypothetical protein): enables, IEA

Identifier: GO:0008967
Parent terms: is a phosphatase activity
